Organism: Xenopus tropicalis
Source: Gene Ontology annotations
Aspect: biological process
Evidence codes: IBA biological aspect of ancestor

Genes annotated directly (2):
- afdn: involved in, IBA
- mtss1 (metastasis suppressor 1, gene 1): involved in, IBA

Further genes annotated to more specific terms (1):
plekha7

GO term: adherens junction maintenance
The maintenance of an adherens junction. An adherens junction is a cell-cell junction composed of the epithelial cadherin-catenin complex at which the cytoplasmic face of the plasma membrane is attached to actin filaments.
Identifier: GO:0034334
Parent terms: is a adherens junction organization; is a cell-cell junction maintenance
Child terms with annotated genes: zonula adherens maintenance (1)
